Organism: Escherichia coli K-12
Source: Gene Ontology annotations
Aspect: molecular function
Evidence codes: IDA direct assay; IEA electronic annotation; IMP mutant phenotype

Genes annotated directly (5):
- gyrA (DNA gyrase subunit A): enables, IEA
- parC: contributes to, IDA PMID:1334483 | enables, IEA
- topA: enables, IMP PMID:6297751; IEA
- topB: enables, IEA
- yrdD: enables, IEA

Further genes annotated to more specific terms (2):
- gyrB (DNA gyrase subunit B)
- parE

GO term: DNA topoisomerase activity
Catalysis of the transient cleavage and passage of individual DNA strands or double helices through one another, resulting a topological transformation in double-stranded DNA.
Identifier: GO:0003916
Parent terms: is a nucleic acid conformation isomerase activity; is a catalytic activity, acting on DNA
Child terms with annotated genes: DNA topoisomerase type I (single strand cut, ATP-independent) activity (3); DNA topoisomerase type II (double strand cut, ATP-hydrolyzing) activity (4)
